ONDA7
Homo sapiens, Harmonizome dataset DepMap CRISPR Gene Dependency

Glioblastoma cell line (Cancer Dependency Map)

Link: https://depmap.org/portal/cell_line/ACH-001622
Set type: cell line
Association: gene-cell line associations by sensitivity of cell line to gene knockdown
Measurement: relative cell proliferation

Genes (277):
PTPRS, LRIG3, TRPC4AP, FOXF1, CHSY1, FRMD4A, RND2, CARNMT1, LYZ, LPAR1, AKAP13, UBALD1, LMOD2, NR2F1, THNSL2, CEP41, SPINK4, FBXL18, ACSM2A, HDLBP, PER1, CLEC18B, TRIO, PRDM16, TRPT1,
FGD1, SLC24A3, PYHIN1, CCS, ZNF551, AP5S1, RGMB, ZNF287, ARHGEF25, FNDC3B, MAPK8, OR13C5, EEF1AKMT3, TRIP10, MTHFSD, PTPRJ, AIP, DNAAF1, PLLP, OR2W3, PDPR, FRS2, NCKAP5L, RAPH1, KIF20B,
NUMBL, TNPO2, TCEAL9, BCAR1, DUS3L, MN1, EEF2K, NEO1, SPG7, STAP1, TCEAL4, OS9, TUBA3E, USP17L10, TMEM174, PDS5B, C2orf78, IFNA2, TNRC18, PAN3, NCDN, IFI27L1, PAN2, ALPG, COL5A3,
EGLN1, FSTL1, ZNF16, FBXL17, FAM161B, SULT1A2, MEAK7, DLEU7, NRXN1, PLAAT3, MYL2, ZNF559, KLC1, AGAP2, ALG5, CROCC, BMPR1A, SDS, TMCO6, HIGD1B, RPS6KB1, ERI1, JSRP1, OR6B3, MID1,
HDAC6, RAB5C, CCL11, ACTN1, TRNP1, CTAGE1, PPFIA1, ZNF524, ABCC3, PTCHD4, ZBTB9, CNOT10, POM121L2, KPNA6, CSGALNACT2, RHOC, KDSR, MON2, ARHGEF28, ZCCHC17, SFTPA2, TTC36, ACSM2B, KRT76, CSF3,
IPO8, SLC12A2, UBTD1, RBBP9, SGSM2, ZNF219, EEF1E1, PDGFRB, B4GALNT1, RBMS1, ZNF443, PNRC2, CLEC12B, RBFOX2, PROM1, USP54, PTPRE, SLC25A37, KRTAP9-8, SPICE1, SPMIP4, ATXN7L2, PRKAR1A, RFFL, CTSH,
PCCB, CRYZL1, CNOT11, SHANK1, SNX17, CNNM3, CCSAP, TEKTIP1, MTSS2, SPCS1, ARHGAP5, OR5D14, GNGT2, FCN1, FAM221A, HMG20B, NUDT8, HUNK, SSUH2, SERINC2, FAM193B, PPP1R35, C19orf25, OR4S1, PAXIP1,
ORM1, FBXL20, CCHCR1, FSTL3, ACSS2, UBE2G2, MT1H, FAM177B, REG3G, DOCK3, ZFP1, ATOH8, PHF7, SEPTIN9, FAHD2B, PDE10A, UBR3, SMPD4, TEX46, IZUMO2, JAG1, NAT8, NKX2-2, SLF1, STK11,
LYRM1, PHF21B, SOCS3, ESRRG, KHDC1, IL6, FOXP3, ALMS1, FAM171A2, TENT4A, KCNJ3, ARL2BP, LGALS2, CEP120, TRIM50, STK31, ARMC5, SYNPR, TBC1D12, CD2BP2, SMAD4, ZBED4, ORAI3, BTBD18, C5orf34,
ZNHIT1, MCEE, KRTAP4-8, ZNF30, IL2, KIAA1549L, GLRX2, FABP2, CAMKK2, C3orf38, SYCP2L, SRD5A3, SPATS2L, MT1X, PDYN, PSRC1, PHF1, PXN, TSPAN31, POTEH, LRIG2, UPP1, UGT1A7, SUSD1, CEP170B,
LRRC32, CYP26C1, KRT13, PCP2, SPINDOC, LRRC10, RHOG, TTYH3, NUMB, TPM2, TEP1, CIMIP7, H2BC7, AGMAT, TNFRSF8, GREB1, GNG7, ZNF623, TEDC1, LHFPL7, UCHL5, THUMPD1, EPN3, ECRG4, LRRN4CL,
SEC62, NT5C3B
